DIAPH3 (Homo sapiens): relations recorded in curated interaction databases

DIAPH3 interacts with ACBD5 (BioGRID) [PMID 34079125]; ACE2 (BioGRID) [PMID 37499664]; ACTB (BioGRID) [PMID 34079125]; ANAPC2 (BioGRID) [PMID 34079125]; ATG16L1 (BioGRID) [PMID 37689310]; BCHE (IntAct/BioGRID) [PMID 28514442, 33961781]; BTNL9 (BioGRID) [PMID 33961781]; C19orf38 (BioGRID) [PMID 33961781]; C3orf18 (BioGRID) [PMID 33961781]; CALCOCO2 (BioGRID) [PMID 33545068]; CAPN2 (BioGRID) [PMID 33961781]; CAV1 (BioGRID) [PMID 34079125]; CCDC183 (IntAct/BioGRID) [PMID 26186194, 28514442, 33961781]; CCNB1 (BioGRID) [PMID 26344197]; CCNB2 (BioGRID) [PMID 26344197]; CDC42 (BioGRID) [PMID 15085137, 31871319]; CDH1 (BioGRID) [PMID 25468996]; CENPA (BioGRID) [PMID 15085137]; CFAP184 (BioGRID) [PMID 33961781]; CFTR (IntAct) [PMID 36012204]; CMYA5 (IntAct) [PMID 19343720]; CNOT9 (BioGRID) [PMID 29395067]; COMTD1 (IntAct/BioGRID) [PMID 26186194, 28514442, 33961781]; DCTN1 (BioGRID) [PMID 34079125]; DCTN2 (BioGRID) [PMID 34079125].
DIAPH3 interacts with EBAG9 (BioGRID) [PMID 34079125]; EFTUD2 (BioGRID) [PMID 28515276]; EGLN3 (BioGRID) [PMID 26972000]; ENO1 (BioGRID) [PMID 22658674]; ENPP6 (IntAct/BioGRID) [PMID 26186194, 28514442, 33961781]; EPHA1 (IntAct/BioGRID) [PMID 28514442, 33961781]; EZR (BioGRID) [PMID 34079125]; FHIP2A (IntAct) [PMID 34882091]; GBF1 (BioGRID) [PMID 31519766]; GOLGA1 (BioGRID) [PMID 34079125]; GTPBP1 (BioGRID) [PMID 29395067]; GYPA (BioGRID) [PMID 33961781]; HDAC1 (BioGRID) [PMID 34709266]; HDAC6 (BioGRID) [PMID 15976449]; HRAS (BioGRID) [PMID 30639242]; HS2ST1 (IntAct/BioGRID) [PMID 26186194, 28514442, 33961781]; HULC (BioGRID) [PMID 32572027]; IMMP2L (IntAct/BioGRID) [PMID 31617661]; KATNAL1 (IntAct) [PMID 26929214]; KATNAL2 (IntAct) [PMID 26929214]; KDM1A (BioGRID) [PMID 34709266]; KIF14 (BioGRID) [PMID 31586073]; KRAS (BioGRID) [PMID 34079125]; KRT8 (BioGRID) [PMID 34079125]; LAMTOR1 (BioGRID) [PMID 34079125].
DIAPH3 interacts with MAP1LC3B (BioGRID) [PMID 33545068]; MAPRE1 (BioGRID) [PMID 34079125]; MAPRE3 (BioGRID) [PMID 34079125]; MYC (IntAct) [PMID 17353931]; NCKIPSD (BioGRID) [PMID 11509578]; NDC80 (BioGRID) [PMID 34079125]; NIN (IntAct/BioGRID) [PMID 26638075]; NINL (IntAct/BioGRID) [PMID 26638075]; NXF1 (BioGRID) [PMID 22658674]; OFD1 (IntAct/BioGRID) [PMID 26638075]; PCM1 (IntAct/BioGRID) [PMID 26638075, 34079125]; PDCD6 (BioGRID) [PMID 32878247]; PFN1 (BioGRID) [PMID 34079125]; PGRMC1 (IntAct/BioGRID) [PMID 30021884]; PHF21A (BioGRID) [PMID 34709266]; PHLPP1 (BioGRID) [PMID 33397691]; PLEKHA4 (BioGRID) [PMID 31091453]; PNKD (IntAct/BioGRID) [PMID 26186194, 28514442]; PRKACA (BioGRID) [PMID 33957083]; PTBP3 (IntAct) [PMID 22575643]; RAB11A (BioGRID) [PMID 34079125]; RAB35 (BioGRID) [PMID 34079125]; RAB5A (BioGRID) [PMID 34079125]; RAC1 (BioGRID) [PMID 15085137, 31871319]; RAC2 (BioGRID) [PMID 31871319].
DIAPH3 interacts with RAC3 (BioGRID) [PMID 31871319]; RET (BioGRID) [PMID 26638075, 34079125]; RHOA (BioGRID) [PMID 15085137, 31871319]; RHOB (BioGRID) [PMID 31871319, 34079125]; RHOC (BioGRID) [PMID 31871319]; RHOD (BioGRID) [PMID 31871319]; RHOF (BioGRID) [PMID 31871319]; RHOG (BioGRID) [PMID 31871319]; RHOJ (BioGRID) [PMID 31871319]; RHOQ (BioGRID) [PMID 31871319]; RMDN3 (BioGRID) [PMID 32877691]; S100A4 (BioGRID) [PMID 33961781]; SCN2B (IntAct/BioGRID) [PMID 26186194, 28514442, 33961781]; SIRT1 (IntAct/BioGRID) [PMID 19343720]; SIX5 (BioGRID) [PMID 33961781]; SMAD9 (BIND/IntAct/BioGRID) [PMID 15231748]; SNW1 (IntAct/BioGRID) [PMID 20467437]; SPICE1 (IntAct/BioGRID) [PMID 26638075]; SQSTM1 (BioGRID) [PMID 33545068, 34079125]; STAU1 (BioGRID) [PMID 36232890]; STX6 (BioGRID) [PMID 34079125]; TIPARP (BioGRID) [PMID 35439318]; TMEM126A (BioGRID) [PMID 33961781]; TOLLIP (BioGRID) [PMID 33545068]; TPTE2 (IntAct/BioGRID) [PMID 28514442, 28675297, 33961781].
DIAPH3 interacts with TRIM37 (BioGRID) [PMID 32908313]; TRIM67 (BioGRID) [PMID 36215168]; VASN (IntAct/BioGRID) [PMID 28514442, 33961781]; VCP (BioGRID) [PMID 23383273]; VIRMA (BioGRID) [PMID 29507755]; VTA1 (BioGRID) [PMID 33961781]; WWOX (BioGRID) [PMID 24550385]; XPO1 (BioGRID) [PMID 26673895].